Organism: Homo sapiens
Source: Gene Ontology annotations
Aspect: molecular function
Evidence codes: EXP inferred from experiment; IBA biological aspect of ancestor; IDA direct assay; IEA electronic annotation

Genes annotated directly (1):
- ALDH9A1: enables, EXP PMID:10702312; EXP PMID:2925663; EXP PMID:30914451; IDA PMID:30914451; 3 more

GO term: 4-trimethylammoniobutyraldehyde dehydrogenase (NAD+) activity
Catalysis of the reaction: 4-(trimethylamino)butanal + NAD+ + H2O = 4-(trimethylamino)butanoate + NADH + 2 H+.
Identifier: GO:0047105
Parent terms: is a aldehyde dehydrogenase (NAD+) activity
